# dystonia 12

Organism: Caenorhabditis elegans
Source: Alliance of Genome Resources disease annotations
Evidence codes: IEA electronic annotation

A dystonia that is characterized by asymmetric dystonia and parkinsonism with abrupt onset in young adulthood that has material basis in autosomal dominant inheritance of heterozygous mutation in the gene encoding the alpha-3 subunit of the N,K-ATPase (ATP1A3) on chromosome 19q13.

Associated genes (4):
- ipla-2 (Intracellular phospholipase A2): implicated via orthology, IEA based on PLA2G6 (Hsa)
- C45B2.6 (phospholipase A2): implicated via orthology, IEA based on PLA2G6 (Hsa)
- eat-6 (Sodium/potassium-transporting ATPase subunit alpha): implicated via orthology, IEA based on ATP1A3 (Hsa), atp1a3b (Dre)
- ipla-3 (Phospholipase A(2);phospholipase A2): implicated via orthology, IEA based on PLA2G6 (Hsa)

Identifier: DOID:0090056
Synonyms: DYT12; rapid-onset dystonia-parkinsonism; RDP; TASK-SPECIFIC MOVEMENT DISORDER
Parent terms: is a autosomal dominant disease; is a dystonia
